Mumps virus strain RW: curated Gene Ontology annotations
Source: UniProt-GOA
Evidence codes: ISS sequence or structural similarity

exo-alpha-sialidase activity (molecular function, GO:0004308)
- HN (Hemagglutinin-neuraminidase): enables, ISS

host cell plasma membrane (cellular component, GO:0020002)
- SH (Small hydrophobic protein): located in, ISS

virion membrane (cellular component, GO:0055036)
- SH: located in, ISS
- HN: located in, ISS
